Compound: PD243298
Species: Homo sapiens
Database: Probes & Drugs

Targets (4):
- HTR1A (5-hydroxytryptamine receptor 1A): biochemical pActivity 7.75
- HTR2A (5-hydroxytryptamine receptor 2A): biochemical pActivity 5.55
- HTR6 (5-hydroxytryptamine receptor 6): cellular pActivity 6.08
- HTR7 (5-hydroxytryptamine receptor 7): cellular pActivity 6.81
